microRNA family: miR-210-3p
Species: Mus musculus
Database: TargetScan Mouse
Method: predicted from conserved seed matches in 3' UTRs; 8mer sites are usually the strongest, then 7mer-m8 and 7mer-A1

Predicted targets whose best site is 7mer-1a (7):
- Bdnf (brain derived neurotrophic factor)
- Cfap65 (cilia and flagella associated protein 65)
- Coxfa4 (cytochrome c oxidase associated subunit FA4)
- Pptc7 (PTC7 protein phosphatase homolog)
- Cpeb2 (cytoplasmic polyadenylation element binding protein 2)
- Mef2a (myocyte enhancer factor 2A)
- Asxl3 (ASXL transcriptional regulator 3)

Predicted targets whose best site is 7mer-m8 (18):
Acvr1b Adcy9 Atg7 Ccdc97 Cygb Dennd6a Efna3 Elfn2 Gpd1l Hif3a Neurod2 Rbm15 Septin8 Slitrk3 Stxbp1 Tet2 Tmem151b Zfp467

Predicted targets whose best site is 8mer (6):
- 2310061I04Rik (RIKEN cDNA 2310061I04 gene)
- B4galt5 (UDP-Gal:betaGlcNAc beta 1,4-galactosyltransferase, polypeptide 5)
- Kcmf1 (potassium channel modulatory factor 1)
- Kmt2d (lysine (K)-specific methyltransferase 2D)
- Ptgr3 (prostaglandin reductase 3)
- Syngap1 (synaptic Ras GTPase activating protein 1 homolog (rat))
